# thrombophilia due to thrombomodulin defect

Organism: Danio rerio
Source: Alliance of Genome Resources disease annotations
Evidence codes: IEA electronic annotation

A thrombophilia characterized by increased risk of developing arterial but not venous thrombosis that has material basis in mutation in the THBD gene on chromosome 20p11.21.

Associated genes (1):
- thbd (thrombomodulin): implicated via orthology, IEA based on THBD (Hsa)

Identifier: DOID:0111908
Synonyms: THBD-related bleeding disorder; THBD-related coagulopathy; THPH12; thrombomodulin-related bleeding disorder; thrombomodulin-related coagulopathy
Parent terms: is a autosomal genetic disease; is a thrombophilia
